single base insertion or deletion binding (GO:0032138)
Homo sapiens, miEAA, GO Annotations indirect mature

microRNAs (2):
hsa-miR-96-5p, hsa-miR-324-5p
